Organism: Caenorhabditis elegans
Source: WormEnrichr library Coexpression Predicted GO Biological Process 2018
Set type: genes predicted for the term from their co-expression with genes already linked to it

Genes (200):
hlb-1, unc-83, zag-1, syg-2, daf-8, deb-1, hst-3.2, zoo-1, hmr-1, ddr-1, unc-53, csk-1, egl-30, tpa-1, atf-2, let-526, tub-2, vab-1, egl-46, tsp-14, sdpn-1, myrf-2, src-1, lrk-1, hif-1,
kal-1, hsp-3, dpy-22, pqn-80, clec-78, ced-11, vab-3, vab-19, col-76, Y67D8C.9, mrp-1, mig-6, sma-1, klc-2, che-3, grdn-1, puf-9, vav-1, pry-1, kin-20, jmjd-3.1, plc-1, frm-2, aat-3, kpc-1,
C17H11.6, eps-8, egl-8, cbp-1, grh-1, lrch-1, gei-4, cst-1, chd-3, blmp-1, lin-14, ebax-1, elks-1, sma-9, unc-70, coh-1, dsh-1, gap-2, cnt-2, unc-16, set-16, hda-4, cfi-1, bug-1, unc-112,
pat-2, egl-44, pha-4, unc-73, aex-3, dre-1, lam-1, egl-19, fmi-1, syg-1, dys-1, dpy-23, ceh-20, unc-44, nsy-1, emb-9, lgl-1, B0198.3, lin-59, unc-6, gid-2, gck-4, unc-5, exc-7, atg-2,
ajm-1, dep-1, daf-1, sca-1, egl-15, hbl-1, mig-10, acy-3, let-2, cam-1, ldb-1, lin-17, rho-1, par-1, afd-1, spc-1, ten-1, gpb-1, F43B10.1, snf-1, T04B8.5, nsy-4, sem-4, unc-68, gldi-7,
plx-1, cdh-3, sup-37, dgn-1, syd-2, madd-2, mig-15, atgp-1, vab-10, toca-1, lit-1, nhr-25, apa-2, unc-82, dlg-1, asd-2, alg-1, unc-51, cst-2, lam-2, jac-1, smp-1, ttx-1, rrc-1, R09E10.5,
tol-1, tln-1, exc-5, pkn-1, col-99, daf-3, sec-16A.2, plx-2, F14B4.1, shn-1, hlh-30, apb-1, slo-1, unc-84, F54D1.6, zfh-2, unc-115, rgl-1, daf-19, pmk-3, magi-1, ftt-2, rbc-1, jph-1, epi-1,
apl-1, unc-33, pac-1, crb-1, nhr-3, lrp-2, rpm-1, uig-1, sax-3, sup-12, ptp-3, sdn-1, frm-3, bicd-1, tag-196, F47G4.4, zfp-1, sor-1, egl-10, efn-2, ptrn-1, sup-26, ZC190.4, nab-1, dpy-27

Gene list: positive regulation of cell migration (GO:0030335)
